# ncRNAs involved in Wnt signaling in hepatocellular carcinoma

Organism: Homo sapiens
Source: miEAA, miRPathDB WikiPathways mature

microRNAs (65):
- hsa-let-7a-3p
- hsa-let-7a-5p
- hsa-let-7c-5p
- hsa-miR-101-3p
- hsa-miR-10b-5p
- hsa-miR-126-3p
- hsa-miR-1293
- hsa-miR-1297
- hsa-miR-130a-3p
- hsa-miR-135a-5p
- hsa-miR-135b-5p
- hsa-miR-138-1-3p
- hsa-miR-138-5p
- hsa-miR-145-3p
- hsa-miR-145-5p
- hsa-miR-146a-5p
- hsa-miR-148a-3p
- hsa-miR-152-3p
- hsa-miR-154-5p
- hsa-miR-155-5p
- hsa-miR-16-1-3p
- hsa-miR-184
- hsa-miR-185-5p
- hsa-miR-195-5p
- hsa-miR-199a-5p
- hsa-miR-19a-3p
- hsa-miR-200a-5p
- hsa-miR-200b-3p
- hsa-miR-200c-3p
- hsa-miR-203a-3p
- hsa-miR-206
- hsa-miR-216b-5p
- hsa-miR-22-3p
- hsa-miR-26a-5p
- hsa-miR-27a-3p
- hsa-miR-27a-5p
- hsa-miR-29a-3p
- hsa-miR-29b-3p
- hsa-miR-29c-3p
- hsa-miR-3162-3p
- hsa-miR-34a-3p
- hsa-miR-34a-5p
- hsa-miR-3688-5p
- hsa-miR-371a-3p
- hsa-miR-374b-5p
- hsa-miR-378a-3p
- hsa-miR-429
- hsa-miR-4465
- hsa-miR-4483
- hsa-miR-449a
- hsa-miR-451a
- hsa-miR-4693-3p
- hsa-miR-487b-3p
- hsa-miR-494-3p
- hsa-miR-497-5p
- hsa-miR-5010-3p
- hsa-miR-541-5p
- hsa-miR-5692b
- hsa-miR-5692c
- hsa-miR-708-5p
- hsa-miR-7159-5p
- hsa-miR-744-5p
- hsa-miR-7706
- hsa-miR-891b
- hsa-miR-98-5p
